KCNIP2 (Homo sapiens): relations recorded in MSigDB transcription factor motif sets

KCNIP2 has its expression controlled by ATF1; CRX; EGR2; EGR4; ESRRA; FOXO4; HNF4A; LMO2; MAZ; MEF2A; MEIS1; MYOD1; MYOG; PAX2; REPIN1; REST; RFX1; RXRA; SP1; SP3; TAL1; TCF3; UBP1; VDR.